Transcription factor: TBX18 (T-box transcription factor 18)
Species: Homo sapiens
Database: ChEA3 tissue library, hematopoietic
Content: genes co-expressed with the factor in samples of this tissue

Co-expressed genes (300):
TBX15, LTBP2, FOLR1, SIX2, PLXNA1, GALNT5, FN1, THBS2, FBN1, MXRA8, LAMC1, EFEMP1, AC004066.2, COL1A2, ETV1, RP11-107P7.6, PRAC2, PRAMEF12, OR52B4, KLF17P1, VEGFC, C19orf48P, KCNMA1, VN1R79P, OR8G5,
CAV1, NT5E, PCDHGA12, LPAR1, LA16C-60H5.7, CDH11, ABCB10P3, RPTN, OR51T1, GNG12, AMOTL2, SALL1P1, MRGPRF, HEPH, RGMB, LURAP1L, HOXC10, DGAT2L6, FSTL1, AC018641.7, DDR2, SCAND3, ITGBL1, RP11-462H3.2, SPOCK1,
AWAT1, FAP, GPR15LG, SERPINH1, OR6V1, LAMA4, RP11-719N22.1, ZNF859P, CHPF, RP11-146E13.5, ZCCHC24, RP11-444B24.2, SLIT2, CCN1, SERPINE2, ELOA3BP, RP11-566K19.11, PDGFRB, PCDH18, ISLR, MRC2, GAS6, PRRX1, CLMP, AC004945.1,
CAVIN1, PDLIM4, SLC1A1, P2RX2, NIBAN2, RP11-496I2.5, CALB1, DUXAP6, ADAM24P, MYOF, OR2J2, LRIG3, CSAG4, OR2L5, HTRA1, RFPL4AP1, NTN4, FNDC4, COL3A1, SNPH, EPAS1, IGFBP6, SCARA3, LRP1, MROH2B,
MMP2, RTL1, CUX2P1, ITGB5, ADAMTS1, OR51B4, SMPD4P2, AC226119.4, PDGFRA, PRAMEF8, IGFBP3, MMP14, RND3, SPARC, CA12, LOXL1, OSBPL9P4, CD248, TWIST2, PTGFR, RANBP1, GLIS2, VASN, SIAE, PPDPFL,
COL12A1, ERRFI1, FKBP10, BDKRB2, RP11-263F14.3, MAGEC1, RP11-31H15.2, SH3PXD2B, GPR39, ASS1P7, AHNAK2, SLC9A3P2, EFEMP2, RCN3, PAMR1, FAT1, RABGGTB, CH17-164J11.1, OR2L3, MAGEC2, COL6A1, COL1A1, ZSCAN12P1, ITPR3, CCDC80,
TNC, B3GNT9, CLIC4, COL16A1, KCNK15, CPED1, RPS6KA2, BNC1, VEGFA, PPM1AP1, DCBLD2, ASAH2, ZNF402P, CGB3, WNT5A, UST, RP11-399D15.1, PCOLCE, COL5A2, NTM, CALU, AC002069.6, COPZ2, CEMIP, MEDAG,
TPM2, MYO1D, BGN, ROR2, LAMB1, ADAMTS5, PCDHB7, CMYA5, SPSB1, ALDH1A2, SNHG32, CDC42EP5, PPP1R26P4, NKX1-1, HSD3BP5, CD151, IL22RA1, ARMCX2, KLHL38, STC2, OTOL1, TMEM54, MFGE8, POPDC3, GAST,
HJV, CTB-60B18.10, UBE2MP1, ZBED1P1, PLOD1, ELSPBP1, RP11-215A19.2, GCNT1P4, MEIS3P1, LOX, CNOT12, BCL9P1, RP1-154J13.3, SPRR4, RP1-215K18.4, YR211F11.2, ABI3BP, OR4X1, RP11-536P16.4, OR51A2, NMNAT1P5, RAB5CP2, OR2V2, RP11-536P16.8, RP11-21I4.2,
OR2H4P, MEMO1P4, SNX7, FOXD1, GAS2L1P1, ARHGEF25, TGFBI, CCN4, KITLG, RP11-54P19.1, IGLVVI-25-1, AC008522.1, CH17-118O6.4, SERPINE1, OR51F5P, CTC-320C6.1, ITGA11, GPR6, OSMR, TMEM171, OR52J2P, RCN1P1, OR10D1P, LRRC15, SPMAP2,
CCT8L2, CAVIN3, LOXL2, SNCB, RP11-402P6.3, RP11-402P6.4, OLFML3, FOXN3P1, IFNWP19, GREP1, POSTN, RPL5P21, NEUROD6, CCN2, APCS, CEP170B, COX6B1P6, STEAP1B, PCDHGA4, AC097463.1, LAMB2, RBMXL3, FAM187B, CFHR4, KIRREL1,
EXT1, ABCB10P4, RP11-1379J22.7, HSPG2, RP11-74D3.2, BOK, ADAMTS6, RP11-598O8.1, RP11-521C20.1, NDUFS7, OPN4, OR2L2, ESM1, BARHL1, DPP9, TMC5, RNF112, ASB9P1, HMCN1, HRCT1, AP1S1, CSKMT, PPIC, OR51F4P, RP11-1H8.6
